# polycystic kidney disease 4

Organism: Homo sapiens
Source: GenCC gene-disease validity submissions

Genes (1):
- PKHD1 (PKHD1 ciliary IPT domain containing fibrocystin/polyductin): strong (autosomal recessive, Genomics England PanelApp); strong (autosomal recessive, Labcorp Genetics (formerly Invitae)) PMID:19914852 PMID:19940839; definitive (autosomal recessive, Laboratory for Molecular Medicine); definitive (autosomal recessive, G2P) PMID:11919560 PMID:12506140; 1 more

Identifier: MONDO:0033004
